resistance to chemicals: normal (L-1,4-dithiothreitol)
Saccharomyces cerevisiae S288C, Saccharomyces Genome Database phenotype annotations

Parent terms: is a resistance to chemicals: normal

Genes whose perturbation gives this phenotype (16):
- PHO80 (Pho80p): null, homozygous diploid PMID:16380504
- ERV25 (Erv25p): null, homozygous diploid PMID:16380504
- RGA1 (GTPase-activating protein RGA1): null, homozygous diploid PMID:16380504
- EDE1 (Ede1p): null, homozygous diploid PMID:16380504
- MSN4 (stress-responsive transcriptional activator MSN4): null, homozygous diploid PMID:16380504
- GSR1 (Gsr1p): null, homozygous diploid PMID:16380504
- MKK1 (mitogen-activated protein kinase kinase MKK1): null, homozygous diploid PMID:16380504
- UBX2 (Ubx2p): null, homozygous diploid PMID:16380504
- UGO1 (mitofusin complex protein UGO1): null, homozygous diploid PMID:16380504
- YMR294W-A: null, homozygous diploid PMID:16380504
- MKK2 (putative mitogen-activated protein kinase kinase MKK2): null, homozygous diploid PMID:16380504
- SRC1 (Src1p): null, homozygous diploid PMID:16380504
- SSK2 (mitogen-activated protein kinase kinase kinase SSK2): null, homozygous diploid PMID:16380504
- DAL81 (Dal81p): null, homozygous diploid PMID:16380504
- VPS30 (beclin 1): null, homozygous diploid PMID:16380504
- SPS4 (Sps4p): null, homozygous diploid PMID:16380504
